Transcription factor: PITX2 (paired like homeodomain 2)
Species: Homo sapiens
Database: ChEA3, Enrichr query co-occurrence library
Content: the 300 genes that most often appear with the factor in gene lists submitted for enrichment analysis

Co-occurring genes (299):
NR2F2, FOS, EGR1, IGFBP3, PXDN, VCAN, TINAGL1, COL1A1, GATA6, GATA3, COL3A1, BMP4, CCN2, PTP4A3, PDGFRA, DLEC1, BHLHE40, TWIST1, SFRP2, KLF4, MEIS2, JUN, NR2F1, FST, LEF1,
TFAP2A, PAX6, MAFB, THBS1, SOX9, TBX3, FGFR1, COL5A1, AURKB, CCN1, NCOA3, PRDM1, SIX1, IGFBP5, RUNX1, CYP1B1, COL1A2, OSER1, FGFR2, SLIT2, SGK1, FN1, SFRP1, SOX11, LPAR1,
BMP2, POSTN, DLK1, NFIA, SERPINB8, MSX1, IRX3, MECOM, TGFB2, PITX1, TAGLN, ACTA2, WNT5A, DSP, ATF3, CXXC1, MEIS1, COL4A2, KRT18, NR4A2, CDH11, ISL1, DCN, PRRX1, HAS2,
EFEMP1, BCL11A, PCDH7, FLRT2, FOXC1, FOXA1, IGF2, COL4A1, ZIC1, DUSP6, MEF2C, ADAMTS1, IGFBP2, CXCL12, TBX15, COL12A1, BDNF, CDKN1A, EBF1, EFNB2, TGFBI, KLF5, EGR2, MRTFA, MEST,
ZIC2, ANXA1, CDH2, FBN2, ANKRD1, FOXA2, ID1, ETS1, TNC, GJA1, KRT8, SOX2, FGFR3, ZFHX3, ID2, DDR2, PLPPR3, NPRL3, EPHA4, EGLN3, CELSR1, LOX, ARID4A, EFNA5, SERPINE2,
RGS2, GATA4, NR5A2, WT1, PLPP3, ACTA1, TFAP2C, COL5A2, GLI2, HOOK2, CAV1, ANK1, VLDLR, HAND2, SMAD6, PCDHB16, DKK1, FLNC, SHOX2, CXCL10, EBF3, MYC, ID3, HHAT, CNN1,
TPM1, TBX2, MME, SPARC, LUM, NELL2, LOXL2, CDKN1C, JAG1, LHX2, PPARG, NRG1, IRX5, MSX2, GATD3, MAF, DDIT4, ZFHX4, PTN, CXCR4, TGFBR3, PXMP2, CYP26B1, RUNX1T1, ID4,
EPAS1, LAMC2, ACTC1, FBN1, MYL9, GATA2, KRT19, SNAI2, KIT, PLOD2, GRB10, VSIG2, SEMA3C, PDZRN3, FHL2, TXNIP, SOX17, MN1, ANXA3, SERPINE1, GBX2, NFIB, CCND2, HMGA2, TIMP3,
GHR, EN1, HOOK1, CCND1, PLAGL1, POLR2D, FOXF2, SULF1, SALL1, PAX3, GREM1, SMIM29, GAS1, PTGS2, ONECUT2, SLC40A1, OTX2, ESRRG, SLIT1, PAX9, SHISA2, ENPP2, SATB2, FLT1, SOX6,
CITED2, STC2, ETV1, DACT1, SOX4, SERPINF1, VIM, LIMCH1, HSPB1, KLF6, OSR2, SULF2, CHEK2, EGFR, EBF2, COL6A3, IGFBP4, ACKR3, TGM2, DAB2, DUSP12, KIF26B, MMP2, GPX3, BCL11B,
CLU, CDKN2B, CEBPD, SIX2, BAMBI, DES, ROBO1, ARL4C, TBX18, UNC5B, ADM, H19, CADM1, SLC6A15, ALDH1A2, PCDH17, GDF15, EPHA2, NTRK2, FOXD1, BMP7, PDPN, PIK3R1, FOXQ1, COL2A1,
RORA, EDNRB, PLA2G4A, PLXNA2, PRNP, MLF2, CCDC80, FOXC2, NR3C1, COLEC12, EOMES, RARB, KCNMA1, SELENOP, DUSP5, LRIG1, TBX5, ZEB2, DLX1, CREB3L1, CNTN1, SEMA6A, PMEPA1, HHIP
